# ketone biosynthetic process

Organism: Rattus norvegicus
Source: Gene Ontology annotations
Aspect: biological process
Evidence codes: IEA electronic annotation; ISO sequence orthology

The chemical reactions and pathways resulting in the formation of ketones, a class of organic compounds that contain the carbonyl group, CO, and in which the carbonyl group is bonded only to carbon atoms. The general formula for a ketone is RCOR, where R and R are alkyl or aryl groups.

Genes annotated directly (2):
- Bdh1 (3-hydroxybutyrate dehydrogenase 1): involved in, ISO
- Sirt6 (sirtuin 6): involved in, IEA; ISO

Further genes annotated to more specific terms (36):
- Akr1c3 (aldo-keto reductase family 1, member C3)
- Aldoa (aldolase, fructose-bisphosphate A)
- Cacna1h (calcium voltage-gated channel subunit alpha1 H)
- Coq2 (coenzyme Q2, polyprenyltransferase)
- Coq3 (coenzyme Q3 methyltransferase)
- Coq4 (coenzyme Q4)
- Coq5 (coenzyme Q5, methyltransferase)
- Coq6 (coenzyme Q6 monooxygenase)
- Coq7 (coenzyme Q7, hydroxylase)
- Coq8a (coenzyme Q8A)
- Coq8b (coenzyme Q8B)
- Coq9 (coenzyme Q9)
- Cyp11b1 (cytochrome P450, family 11, subfamily b, polypeptide 1)
- Cyp11b2 (cytochrome P450, family 11, subfamily b, polypeptide 2)
- Cyp11b2l1 (cytochrome P450, family 11, subfamily b, polypeptide 2 like 1)
- Cyp11b3 (cytochrome P450, family 11, subfamily b, polypeptide 3)
- Cyp17a1 (cytochrome P450, family 17, subfamily a, polypeptide 1)
- Cyp19a1 (cytochrome P450, family 19, subfamily a, polypeptide 1)
- Cyp21a1 (cytochrome P450, family 21, subfamily a, polypeptide 1)
- Dapl1 (death associated protein-like 1)
- Fdx2 (ferredoxin 2)
- Fdxr (ferredoxin reductase)
- Hsd17b1 (hydroxysteroid (17-beta) dehydrogenase 1)
- Hsd17b3 (hydroxysteroid (17-beta) dehydrogenase 3)
- Hsd3b1 (hydroxy-delta-5-steroid dehydrogenase, 3 beta- and steroid delta-isomerase 1)
- Inhba (inhibin subunit beta A)
- Ndufa9 (NADH:ubiquinone oxidoreductase subunit A9)
- Pdss1 (decaprenyl diphosphate synthase subunit 1)
- Pdss2 (decaprenyl diphosphate synthase subunit 2)
- Rdh8 (retinol dehydrogenase 8)
- Rtn4ip1 (reticulon 4 interacting protein 1)
- Scp2 (sterol carrier protein 2)
- Srd5a2 (steroid 5 alpha-reductase 2)
- Stard3 (StAR-related lipid transfer domain containing 3)
- Tpi1 (triosephosphate isomerase 1)
- Ubiad1 (UbiA prenyltransferase domain containing 1)

Identifier: GO:0042181
Synonyms: ketone anabolism; ketone biosynthesis; ketone formation; ketone synthesis
Parent terms: is a ketone metabolic process; is a small molecule biosynthetic process
Child terms with annotated genes: progesterone biosynthetic process (3); menaquinone biosynthetic process (1); methylglyoxal biosynthetic process (2); aldosterone biosynthetic process (5); cortisol biosynthetic process (6); vitamin K biosynthetic process (1); testosterone biosynthetic process (8); quinone biosynthetic process (16); androst-4-ene-3,17-dione biosynthetic process (1)
